# Cystathionine beta-Synthase Deficiency Disease

Organism: Homo sapiens
Source: Enrichr library DisGeNET
Set type: genes associated with a disease
Resource: https://www.disgenet.org

Genes (15):
- PEMT (phosphatidylethanolamine N-methyltransferase)
- TYR (tyrosinase)
- MTHFR (methylenetetrahydrofolate reductase)
- LOC102724560 (cystathionine beta-synthase like)
- MAT1A (methionine adenosyltransferase 1A)
- F5 (coagulation factor V)
- NBN (nibrin)
- CBS (cystathionine beta-synthase)
- PGF (placental growth factor)
- DECR1 (2,4-dienoyl-CoA reductase 1)
- MTRR (5-methyltetrahydrofolate-homocysteine methyltransferase reductase)
- F2 (coagulation factor II, thrombin)
- CST3 (cystatin C)
- CAT (catalase)
- NME1 (NME/NM23 nucleoside diphosphate kinase 1)
